microRNA set: cell-cell junction maintenance (GO:0045217)
Species: Mus musculus
Database: miEAA, GO Annotations indirect mature

microRNAs (12):
- mmu-miR-150-5p
- mmu-miR-1971
- mmu-miR-1981-5p
- mmu-miR-223-3p
- mmu-miR-3110-5p
- mmu-miR-329-3p
- mmu-miR-340-5p
- mmu-miR-362-3p
- mmu-miR-362-5p
- mmu-miR-466q
- mmu-miR-5125
- mmu-miR-5127
